# caveola

Organism: Homo sapiens
Source: miEAA, miRPathDB GO Cellular component mature

microRNAs (2):
hsa-miR-329-3p hsa-miR-362-3p
